Organism: Rattus norvegicus
Source: Reactome, Enrichment Map gene sets
Note: members projected from human orthologs

Genes (40):
Nsd1 Suv39h2 Suz12 Kmt2c Prdm9 Eed Ezh2 Setd1a Nsd2 Smyd3 Ehmt2 Smyd2 H4c1 Kmt2b Wdr5 Atf7ip Setdb1 Rbbp7 Suv39h1 Dot1l Aebp2 Prdm16 Ash1l Ash2l Kmt5b
Kmt5c Kmt2a Ehmt1 Nfkb2 Setd1b Kmt5a Rbbp5 Setd3 Setd6 Setd7 Setd2 H3c15 Setdb2 Rela Nsd3

Pathway: PKMTs methylate histone lysines
Identifier: R-RNO-3214841.1
